GO term: embryonic retina morphogenesis in camera-type eye
Species: Homo sapiens
Database: Gene Ontology annotations
Description: The process in which the anatomical structure of the retina is generated and organized in a camera-type eye during the embryonic life stage.
Identifier: GO:0060059
Parent terms: is a embryonic morphogenesis; part of retina morphogenesis in camera-type eye
Aspect: biological process
Evidence codes: IEA electronic annotation; IEP expression pattern; ISS sequence or structural similarity

Genes annotated directly (6):
- HIPK1 (homeodomain interacting protein kinase 1): involved in, IEA
- HIPK2 (homeodomain interacting protein kinase 2): involved in, IEA
- LHX1 (LIM homeobox 1): involved in, ISS; IEA
- PROX1 (prospero homeobox 1): involved in, IEP PMID:12692551; IEA
- PROX2 (prospero homeobox 2): involved in, IEA
- RBP4 (retinol binding protein 4): involved in, ISS; IEA
